# hypertrophic cardiomyopathy 8

Organism: Homo sapiens
Source: Rat Genome Database disease ontology annotations
Evidence codes: EXP inferred from experiment; IAGP association of genotype and phenotype

A familial hypertrophic cardiomyopathy that has material basis in homozygous or heterozygous mutation in the MYL3 gene.

Genes annotated directly (1):
- MYL3 (myosin light chain 3): EXP from CTD; IAGP from ClinVar; IAGP from OMIM; 7 more

Identifier: DOID:0110314
Synonyms: cardiomyopathy, familial hypertrophic, 8; cardiomyopathy hypertrophic mid-left ventricular chamber type 1; CMH8
Parent terms: is a familial hypertrophic cardiomyopathy
